Organism: Arabidopsis thaliana
Source: Gene Ontology annotations
Aspect: biological process
Evidence codes: IBA biological aspect of ancestor; IEA electronic annotation; IGI genetic interaction; IMP mutant phenotype

Genes annotated directly (14):
- SPO11-2 (sporulation 11-2): acts upstream of or within, IMP PMID:19763177
- AT4G24710 (pachytene checkpoint-like protein): acts upstream of or within, IMP PMID:26182244
- SDS (Cyclin family protein): acts upstream of or within, IMP PMID:19763177
- AHP2: acts upstream of or within, IMP PMID:19763177
- RCK (DNA helicase ROCK-N-ROLLERS): acts upstream of or within, IMP PMID:15854901
- HEI10 (RING/U-box superfamily protein): acts upstream of or within, IMP PMID:22844245 | involved in, IBA
- RPA1A (replication protein A 1A): acts upstream of or within, IMP PMID:19153602
- ATSPO11-1 (Spo11/DNA topoisomerase VI, subunit A protein): acts upstream of or within, IMP PMID:19763177
- DMC1 (DNA repair (Rad51) family protein): acts upstream of or within, IGI with MRE11 PMID:19763177; IMP PMID:19763177
- MSH5 (MUTS-homologue 5): acts upstream of or within, IMP PMID:18318687 | involved in, IBA; IEA
- MPS1 (multipolar spindle 1): acts upstream of or within, IMP PMID:19763177
- PRD3 (putative recombination initiation defects 3): acts upstream of or within, IMP PMID:19763177
- PRD1 (putative recombination initiation defect 1): acts upstream of or within, IMP PMID:19763177
- ASY1 (DNA-binding HORMA family protein): acts upstream of or within, IMP PMID:19763177; IMP PMID:9451956

GO term: chiasma assembly
The cell cycle process in which a connection between chromatids assembles, indicating where an exchange of homologous segments has taken place by the crossing-over of non-sister chromatids.
Identifier: GO:0051026
Parent terms: is a cellular component assembly; is a meiotic cell cycle process; part of homologous chromosome pairing at meiosis; part of reciprocal meiotic recombination
